# site of double-strand break

Organism: Candida dubliniensis CD36
Source: Gene Ontology annotations
Aspect: cellular component
Evidence codes: IEA electronic annotation

A region of a chromosome at which a DNA double-strand break has occurred. DNA damage signaling and repair proteins accumulate at the lesion to respond to the damage and repair the DNA to form a continuous DNA helix.

Genes annotated directly: located in, IEA (30):
- DDC1 (Ddc1p)
- MPH1 (3'-5' DNA helicase)
- POL30 (proliferating cell nuclear antigen)
- CD36_45570 (deoxycytidyl transferase)
- RAD51 (recombinase)
- RFA2 (Rfa2p)
- RAD5 (DNA helicase)
- RAD32 (DNA-directed DNA polymerase eta)
- MEC3 (Mec3p)
- CD36_16120 (uncharacterized protein)
- RAD10 (Rad10p)
- RFA1 (replication factor A subunit protein)
- RAD57 (putative DNA-dependent ATPase)
- MSH3 (mismatch repair protein)
- CD36_84700 (DNA topoisomerase 3)
- CD36_13030 (ATP-dependent 3'-5' DNA helicase)
- DNA2 (bifunctional ATP-dependent DNA helicase/ssDNA endodeoxyribonuclease)
- CD36_65610 (uncharacterized protein)
- CD36_22530 (protein kinase activating protein)
- SGS1 (ATP-dependent DNA helicase)
- CAS1 (ATP-dependent DNA helicase)
- ESA1 (NuA4 histone acetyltransferase complex catalytic subunit)
- ESC4 (Esc4p)
- SPO11 (Spo11p)
- HTB1 (histone H2B)
- CD36_29920 (multifunctional nuclease)
- RAD54 (DNA-dependent ATPase)
- MRE11 (MRX complex nuclease subunit)
- SEN1 (putative DNA/RNA helicase)
- POL1 (DNA-directed DNA polymerase alpha catalytic subunit)

Identifier: GO:0035861
Synonyms: site of DSB
Parent terms: is a site of DNA damage
